# Drug Hypersensitivity

Organism: Homo sapiens
Source: Comparative Toxicogenomics Database

Marker or mechanism genes (36):
- ABCC2 (ATP binding cassette subfamily C member 2): PMID 20216337
- ACE (angiotensin I converting enzyme): PMID 18727619
- ADORA1 (adenosine A1 receptor): PMID 19019667
- ADORA2A (adenosine A2a receptor): PMID 19019667
- CCL11 (C-C motif chemokine ligand 11): PMID 14616128
- CCL24 (C-C motif chemokine ligand 24): PMID 14616128
- CYP2C9 (cytochrome P450 family 2 subfamily C member 9): PMID 20485159
- CYSLTR1 (cysteinyl leukotriene receptor 1): PMID 16630147
- CYSLTR2 (cysteinyl leukotriene receptor 2): PMID 15970796
- FASLG (Fas ligand): PMID 19706026
- FCER1A (Fc epsilon receptor Ia): PMID 17125826, 20485159
- FCER1G (Fc epsilon receptor Ig): PMID 18534082, 18595682
- GSTM1 (glutathione S-transferase mu 1): PMID 20485159
- GSTP1 (glutathione S-transferase pi 1): PMID 20485159
- GZMB (granzyme B): PMID 19706026
- HLA-B (major histocompatibility complex, class I, B): PMID 11943262, 15024131, 17392574, 18007983
- HLA-DRB1 (major histocompatibility complex, class II, DR beta 1): PMID 20485159
- HNMT (histamine N-methyltransferase): PMID 20485159
- HSPA1A (heat shock protein family A (Hsp70) member 1A): PMID 16538175
- HSPA1L (heat shock protein family A (Hsp70) member 1 like): PMID 16538175
- IL10 (interleukin 10): PMID 19222424, 20485159
- IL13 (interleukin 13): PMID 20485159
- IL4 (interleukin 4): PMID 15867870, 20485159
- IL4R (interleukin 4 receptor): PMID 20485159
- LTC4S (leukotriene C4 synthase): PMID 16433794
- MLN (motilin): PMID 16538176
- MS4A2 (membrane spanning 4-domains A2): PMID 16839402, 18534082, 20485159
- NAT2 (N-acetyltransferase 2): PMID 20485159, 20602614, 21572414
- NLRP3 (NLR family pyrin domain containing 3): PMID 19767079
- POSTN (periostin): PMID 18391768
- PTGER3 (prostaglandin E receptor 3): PMID 20587336
- PTGS1 (prostaglandin-endoperoxide synthase 1): PMID 17508966
- TAC1 (tachykinin precursor 1): PMID 21233199
- TBXAS1 (thromboxane A synthase 1): PMID 21449675
- TNF (tumor necrosis factor): PMID 11294926, 20485159
- TNFRSF10A (TNF receptor superfamily member 10a): PMID 19652058

Identifier: MESH:D004342
